# Onychogryposis

Organism: Homo sapiens
Source: Harmonizome dataset DisGeNET Gene-Disease Associations
Set type: disease
Association: gene-disease associations curated from genetic association studies
Measurement: genetic association by data aggregation from genome-wide association and other genetic association studies

Genes (17):
- ADAM17 (ADAM metallopeptidase domain 17)
- CTSC (cathepsin C)
- GJB6 (gap junction protein beta 6)
- IKBKG (inhibitor of nuclear factor kappa B kinase regulatory subunit gamma)
- INSR (insulin receptor)
- KRT14 (keratin 14)
- KRT16 (keratin 16)
- KRT17 (keratin 17)
- KRT5 (keratin 5)
- KRT6A (keratin 6A)
- KRT6B (keratin 6B)
- LORICRIN (loricrin cornified envelope precursor protein)
- NAT9 (N-acetyltransferase 9)
- PLEC (plectin)
- SLURP1 (secreted LY6/PLAUR domain containing 1)
- TP63 (tumor protein p63)
- ZSWIM6 (zinc finger SWIM-type containing 6)

Link: https://www.disgenet.org/browser/0/1/0/C0263537
